Organism: Homo sapiens
Source: Harmonizome dataset DisGeNET Gene-Phenotype Associations
Set type: phenotype
Association: gene-phenotype associations curated from genetic association studies
Measurement: genetic association by data aggregation from genome-wide association and other genetic association studies

Genes (18):
- IFIH1 (interferon induced with helicase C domain 1)
- KRT14 (keratin 14)
- TSLP (thymic stromal lymphopoietin)
- SH2D1A (SH2 domain containing 1A)
- IL4 (interleukin 4)
- TNF (tumor necrosis factor)
- KIT (KIT proto-oncogene, receptor tyrosine kinase)
- SST (somatostatin)
- XPA (XPA, DNA damage recognition and repair factor)
- FLG (filaggrin)
- CCL17 (C-C motif chemokine ligand 17)
- IL17F (interleukin 17F)
- ELN (elastin)
- FECH (ferrochelatase)
- GRN (granulin precursor)
- PNPLA6 (patatin like domain 6, lysophospholipase)
- IFNG (interferon gamma)
- PNPLA1 (patatin like domain 1, omega-hydroxyceramide transacylase)

Gene list: Skin Symptom
Link: https://www.disgenet.org/browser/0/1/0/C0586407
